Organism: Mus musculus
Source: miEAA, miRBase Seed family mature

microRNAs (1):
- mmu-miR-3470a

microRNA set: CACUUUG
